# autolysis

Organism: Escherichia coli K-12
Source: Gene Ontology annotations
Aspect: biological process
Evidence codes: IDA direct assay; IMP mutant phenotype

A programmed cell death process observed in bacteria and filamentous fungi and leading to spontaneous death by lysis. Examples are lysis of the mother cell during sporulation of Bacillus subtilis and self-degradation of fungal cells in Aspergillus nidulans. Autolysis is also involved in bacterial biofilm formation.

Genes annotated directly (2):
- ortT (orphan toxin OrtT): acts upstream of or within, IDA PMID:25643179; IMP PMID:25643179
- cbtA (cytoskeleton-binding toxin CbtA): acts upstream of or within, IMP PMID:21166897

Identifier: GO:0001896
Parent terms: is a programmed cell death
